Organism: Mus musculus
Source: Alliance of Genome Resources curated wild-type expression (part 1 of 2)
Aspect: anatomical structure

Genes expressed here (1118):
- 1700012B09Rik: (TS28, RT-PCR) PMID:28666954; (TS28, RT-PCR) PMID:27914912
- 1700024G13Rik (RIKEN cDNA 1700024G13 gene): (TS28, RT-PCR) PMID:27914912
- 1700088E04Rik: (TS28, knock-in reporter) PMID:24194600
- 2210408I21Rik: (TS28, knock-in reporter) PMID:24194600
- 4930563E22Rik: (TS28, knock-in reporter) PMID:24194600
- 4933427D14Rik: (TS28, knock-in reporter) PMID:24194600
- A4galt (alpha 1,4-galactosyltransferase): (TS28, knock-in reporter) PMID:24194600
- Abca1: (TS28, knock-in reporter) PMID:24194600
- Abca3: (TS28, knock-in reporter) PMID:24194600
- Abhd8: (TS28, knock-in reporter) PMID:24194600
- Abitram (actin binding transcription modulator): (TS28, knock-in reporter) PMID:24194600
- Acadm: (TS28, knock-in reporter) PMID:24194600
- Acat2: (TS28, knock-in reporter) PMID:24194600
- Ackr5: (TS28, knock-in reporter) PMID:24194600
- Acsl5: (TS28, knock-in reporter) PMID:24194600
- Acsm2: (TS28, knock-in reporter) PMID:24194600
- Actr5: (TS28, knock-in reporter) PMID:24194600
- Adam23: (TS28, knock-in reporter) PMID:24194600
- Adam8: (TS28, knock-in reporter) PMID:24194600
- Adamts15 (ADAM metallopeptidase with thrombospondin type 1 motif 15): (TS28, knock-in reporter) PMID:24194600
- Adar: (TS28, knock-in reporter) PMID:24194600
- Adck2: (TS28, knock-in reporter) PMID:24194600
- Adcy6: (TS28, knock-in reporter) PMID:24194600
- Adcyap1r1: (TS28, knock-in reporter) PMID:24194600
- Adh5: (TS28, knock-in reporter) PMID:24194600
- Adipor1: (TS28, knock-in reporter) PMID:24194600
- Adipor2: (TS28, knock-in reporter) PMID:24194600
- Adissp: (TS28, knock-in reporter) PMID:24194600
- Adora1: (TS28, knock-in reporter) PMID:24194600
- Adra2a: (TS28, knock-in reporter) PMID:24194600
- Adsl: (TS28, knock-in reporter) PMID:24194600
- Aebp1: (TS28, knock-in reporter) PMID:24194600
- Afap1l2 (actin filament associated protein 1-like 2): (TS28, knock-in reporter) PMID:24194600
- Agpat1 (1-acylglycerol-3-phosphate O-acyltransferase 1): (TS28, knock-in reporter) PMID:24194600
- Agtrap (angiotensin II, type I receptor-associated protein): (TS28, RT-PCR) PMID:27914912
- Ahnak: (TS28, knock-in reporter) PMID:24194600
- Ahsg: (TS28, knock-in reporter) PMID:24194600
- AI837181: (TS28, knock-in reporter) PMID:24194600
- Ajap1: (TS28, knock-in reporter) PMID:24194600
- Akap11: (TS28, knock-in reporter) PMID:24194600
- Akap7: (TS28, knock-in reporter) PMID:24194600
- Akip1: (TS28, knock-in reporter) PMID:24194600
- Akr1c14: (TS28, knock-in reporter) PMID:24194600
- Aldh1a3: (TS28, knock-in reporter) PMID:24194600
- Aldoa: (TS28, knock-in reporter) PMID:24194600
- Aldoc: (TS28, knock-in reporter) PMID:24194600
- Alg10: (TS28, knock-in reporter) PMID:24194600
- Alg14: (TS28, knock-in reporter) PMID:24194600
- Alg2: (TS28, knock-in reporter) PMID:24194600
- Alms1: (TS28, knock-in reporter) PMID:24194600
- Amhr2: (TS28, knock-in reporter) PMID:18213646; (TS27, knock-in reporter) PMID:18213646
- Ang (angiogenin, ribonuclease, RNase A family, 5): (TS28, knock-in reporter) PMID:24194600
- Angptl4: (TS28, knock-in reporter) PMID:24194600
- Ankfy1: (TS28, knock-in reporter) PMID:24194600
- Ankib1: (TS28, knock-in reporter) PMID:24194600
- Anks1: (TS28, knock-in reporter) PMID:24194600
- Ankub1: (TS28, knock-in reporter) PMID:24194600
- Antkmt: (TS28, knock-in reporter) PMID:24194600
- Aopep: (TS28, knock-in reporter) PMID:24194600
- Ap1ar: (TS28, knock-in reporter) PMID:24194600
- Ap1g1: (TS28, knock-in reporter) PMID:24194600
- Ap3s2: (TS28, knock-in reporter) PMID:24194600
- Ap4e1: (TS28, knock-in reporter) PMID:24194600
- Apbb2: (TS28, knock-in reporter) PMID:24194600
- Aph1a: (TS28, knock-in reporter) PMID:24194600
- Apln: (TS28, knock-in reporter) PMID:24194600
- Aplnr: (TS28, knock-in reporter) PMID:24194600
- Apof: (TS28, knock-in reporter) PMID:24194600
- Aptx: (TS28, knock-in reporter) PMID:24194600
- Aqp1 (aquaporin 1): (TS28, knock-in reporter) PMID:24194600
- Aqp11: (TS28, knock-in reporter) PMID:24194600
- Araf: (TS28, northern) PMID:1690378
- Arap1: (TS28, knock-in reporter) PMID:24194600
- Arf1: (TS28, knock-in reporter) PMID:24194600
- Arf2: (TS28, knock-in reporter) PMID:24194600
- Arhgap23: (TS28, knock-in reporter) PMID:24194600
- Arhgef10: (TS28, knock-in reporter) PMID:24194600
- Arhgef11: (TS28, knock-in reporter) PMID:24194600
- Arhgef12: (TS28, knock-in reporter) PMID:24194600
- Arhgef15: (TS28, knock-in reporter) PMID:24194600
- Arid3a: (TS28, RNA in situ); (TS28, knock-in reporter) PMID:24194600
- Arih2: (TS28, knock-in reporter) PMID:24194600
- Arl15: (TS28, knock-in reporter) PMID:24194600
- Armc2 (armadillo repeat containing 2): (TS28, knock-in reporter) PMID:24194600
- Arpc5l: (TS28, knock-in reporter) PMID:24194600
- Arrb2: (TS28, knock-in reporter) PMID:24194600
- Artn: (TS28, RT-PCR) PMID:19580811
- Asb8: (TS28, knock-in reporter) PMID:24194600
- Ash2l: (TS28, knock-in reporter) PMID:24194600
- Atf2 (activating transcription factor 2): (TS28, knock-in reporter) PMID:24194600
- Atf3: (TS28, knock-in reporter) PMID:24194600
- Atf6b: (TS28, knock-in reporter) PMID:24194600
- Atg13: (TS28, knock-in reporter) PMID:24194600
- Atg3: (TS28, knock-in reporter) PMID:24194600
- Atn1: (TS28, knock-in reporter) PMID:24194600
- Atp13a2: (TS28, knock-in reporter) PMID:24194600
- Atp2a2: (TS28, knock-in reporter) PMID:24194600
- Atp2b1: (TS28, knock-in reporter) PMID:24194600
- Atp5mk: (TS28, knock-in reporter) PMID:24194600
- Atp5po: (TS28, knock-in reporter) PMID:24194600
- Atp6v0a4: (TS28, knock-in reporter) PMID:24194600
- Atrn: (TS28, knock-in reporter) PMID:24194600
- Aurka (aurora kinase A): (TS28, knock-in reporter) PMID:24194600
- Axin2 (axin 2): (TS28, knock-in reporter) PMID:24194600
- Axl: (TS28, knock-in reporter)
- B3gnt7: (TS28, knock-in reporter) PMID:24194600
- Bacc1: (TS28, knock-in reporter) PMID:24194600
- Bach1: (TS28, knock-in reporter) PMID:24194600
- Bag3: (TS28, knock-in reporter) PMID:24194600
- Baiap2: (TS28, knock-in reporter) PMID:24194600
- Bambi: (TS28, knock-in reporter) PMID:24194600
- Barx2: (TS28, knock-in reporter) PMID:24194600
- Bbox1: (TS28, knock-in reporter) PMID:24194600
- Bbs4: (TS28, knock-in reporter) PMID:24194600
- Bbs7: (TS28, knock-in reporter) PMID:24194600
- Bcl3: (TS28, knock-in reporter) PMID:24194600
- Bcs1l (BCS1 homolog, ubiquinol-cytochrome c reductase complex chaperone): (TS28, knock-in reporter) PMID:24194600
- Bhlhe40: (TS28, knock-in reporter) PMID:24194600
- Bicd1: (TS28, knock-in reporter) PMID:24194600
- Bicdl1 (BICD family like cargo adaptor 1): (TS28, knock-in reporter) PMID:24194600
- Bloc1s2: (TS28, knock-in reporter) PMID:24194600
- Bltp1: (TS28, knock-in reporter) PMID:24194600
- Bmi1: (TS28, knock-in reporter) PMID:24194600
- Bmp2: (TS28, RT-PCR) PMID:9303341
- Bmp4: (TS28, knock-in reporter) PMID:24194600
- Bmp7: (TS28, RT-PCR) PMID:9303341; (TS25, knock-in reporter) PMID:19159697
- Boc (BOC cell adhesion associated, oncogene regulated): (TS28, knock-in reporter) PMID:24194600
- Bola1: (TS28, knock-in reporter) PMID:24194600
- Borcs6: (TS28, knock-in reporter) PMID:24194600
- Btbd1: (TS28, knock-in reporter) PMID:24194600
- Btbd3: (TS28, knock-in reporter) PMID:24194600
- Btg2: (TS28, knock-in reporter) PMID:24194600
- Btrc: (TS28, knock-in reporter) PMID:24194600
- Bzw2: (TS28, knock-in reporter) PMID:24194600
- C1qtnf2: (TS28, knock-in reporter) PMID:24194600
- C1qtnf7: (TS28, knock-in reporter) PMID:24194600
- C9: (TS28, knock-in reporter) PMID:24194600
- C9orf72: (TS28, knock-in reporter) PMID:24194600
- Cab39l: (TS28, knock-in reporter) PMID:24194600
- Cacna2d3: (TS28, knock-in reporter) PMID:24194600
- Cacnb2: (TS28, knock-in reporter) PMID:24194600
- Calhm2: (TS28, knock-in reporter) PMID:24194600
- Casc3: (TS28, knock-in reporter) PMID:24194600
- Caskin2: (TS28, knock-in reporter) PMID:24194600
- Casp4: (TS28, RT-PCR) PMID:27914912
- Casz1: (TS28, knock-in reporter) PMID:24194600
- Cavin3: (TS28, knock-in reporter) PMID:24194600
- Cbx2: (TS28, knock-in reporter) PMID:24194600
- Ccdc120: (TS28, knock-in reporter) PMID:24194600
- Ccdc141: (TS28, knock-in reporter) PMID:24194600
- Ccdc180: (TS28, knock-in reporter) PMID:24194600
- Ccdc28a: (TS28, knock-in reporter) PMID:24194600
- Ccdc39: (TS28, knock-in reporter) PMID:24194600
- Ccdc88c: (TS28, knock-in reporter) PMID:24194600
- Cck: (TS28, knock-in reporter) PMID:24194600
- Ccl26: (TS28, knock-in reporter) PMID:24194600
- Ccl9 (C-C motif chemokine ligand 9): (TS28, knock-in reporter) PMID:24194600
- Ccnd2: (TS28, knock-in reporter) PMID:24194600
- Ccno: (TS28, western) PMID:39094231
- Ccnt2: (TS28, knock-in reporter) PMID:24194600
- Cct4: (TS28, knock-in reporter) PMID:24194600
- Cd248: (TS28, knock-in reporter) PMID:24194600
- Cd2bp2: (TS28, western) PMID:26082520; (TS28, RT-PCR) PMID:26082520
- Cd55: (TS28, knock-in reporter) PMID:24194600
- Cdan1: (TS28, knock-in reporter) PMID:24194600
- Cdc14a: (TS28, knock-in reporter) PMID:24194600
- Cdc34: (TS28, knock-in reporter) PMID:24194600
- Cdc42: (TS28, knock-in reporter) PMID:24194600
- Cdca5: (TS28, knock-in reporter) PMID:24194600
- Cdh4: (TS28, knock-in reporter) PMID:24194600
- Cdk6: (TS28, knock-in reporter) PMID:24194600
- Cdk9: (TS28, knock-in reporter) PMID:24194600
- Cdkl4: (TS28, knock-in reporter) PMID:24194600
- Cdkn1a: (TS28, knock-in reporter) PMID:24194600
- Cdkn1b: (TS24, RNA in situ); (TS27, RNA in situ)
- Cdon: (TS25, RNA in situ) PMID:10974670
- Cecr2: (TS28, RT-PCR) PMID:33354716
- Cenpo: (TS28, knock-in reporter) PMID:24194600
- Cep126: (TS28, knock-in reporter) PMID:24194600
- Cep164: (TS28, knock-in reporter) PMID:24194600
- Cep83 (centrosomal protein 83): (TS28, knock-in reporter) PMID:24194600
- Cers5: (TS28, knock-in reporter) PMID:24194600
- Cfap144: (TS28, RNA in situ) PMID:30279523; (TS28, RT-PCR) PMID:27914912
- Cfap157: (TS28, RT-PCR) PMID:27965440
- Cfap161: (TS28, RT-PCR) PMID:34172766; (TS28, immunohistochemistry) PMID:34172766
- Cfap206: (TS28, RT-PCR) PMID:32376681; (TS28, RNA in situ) PMID:32376681
- Cfap299: (TS28, knock-in reporter) PMID:24194600
- Cfap69: (TS28, knock-in reporter) PMID:24194600
- Ch25h (cholesterol 25-hydroxylase): (TS28, knock-in reporter) PMID:24194600
- Chd4: (TS28, knock-in reporter) PMID:24194600
- Chdh: (TS28, knock-in reporter) PMID:24194600
- Chic2: (TS28, knock-in reporter) PMID:24194600
- Chlsn: (TS28, knock-in reporter) PMID:24194600
- Chmp4c: (TS28, knock-in reporter) PMID:24194600
- Chn1: (TS28, knock-in reporter) PMID:24194600
- Chpt1: (TS28, knock-in reporter) PMID:24194600
- Chrac1: (TS28, knock-in reporter) PMID:24194600
- Chrm4: (TS28, knock-in reporter) PMID:24194600
- Chtf18 (CTF18, chromosome transmission fidelity factor 18): (TS28, knock-in reporter) PMID:24194600
- Cib1: (TS28, knock-in reporter) PMID:24194600
- Cilk1: (TS28, knock-in reporter) PMID:24194600
- Cimip6: (TS28, knock-in reporter) PMID:24194600
- Ckap4: (TS28, knock-in reporter) PMID:24194600
- Clcc1: (TS28, knock-in reporter) PMID:24194600
- Clcn3: (TS28, knock-in reporter) PMID:24194600
- Cldn12: (TS28, knock-in reporter) PMID:24194600
- Clpx: (TS28, knock-in reporter) PMID:24194600
- Clspn: (TS28, knock-in reporter) PMID:24194600
- Clu: (TS28, northern) PMID:8354695
- Cmpk2: (TS28, knock-in reporter) PMID:24194600
- Cmtr2: (TS28, knock-in reporter) PMID:24194600
- Cnbp: (TS28, knock-in reporter) PMID:24194600
- Cnp: (TS28, knock-in reporter) PMID:24194600
- Cnppd1: (TS28, knock-in reporter) PMID:24194600
- Cnr1: (TS28, knock-in reporter) PMID:24194600
- Cntf: (TS28, knock-in reporter) PMID:24194600
- Col18a1: (TS28, knock-in reporter) PMID:24194600
- Col1a2 (collagen, type I, alpha 2): (TS28, knock-in reporter) PMID:24194600
- Col4a3: (TS28, knock-in reporter) PMID:24194600
- Col4a5: (TS28, knock-in reporter) PMID:24194600
- Col6a2: (TS28, knock-in reporter) PMID:24194600
- Commd9: (TS28, knock-in reporter) PMID:24194600
- Comt: (TS28, knock-in reporter) PMID:24194600
- Cops7a: (TS28, knock-in reporter) PMID:24194600
- Coq2: (TS28, knock-in reporter) PMID:24194600
- Coq8b (coenzyme Q8B): (TS28, knock-in reporter) PMID:24194600
- Cox7c: (TS28, knock-in reporter) PMID:24194600
- Cr1l: (TS28, knock-in reporter) PMID:24194600
- Crbn (cereblon): (TS28, knock-in reporter) PMID:24194600
- Creld2: (TS28, knock-in reporter) PMID:24194600
- Csf1: (TS28, RT-PCR) PMID:20504948
- Csf1r: (TS28, RT-PCR) PMID:20504948
- Cst12: (TS27, RNA in situ)
- Ctag2l2: (TS28, knock-in reporter) PMID:24194600
- Ctdsp1: (TS28, knock-in reporter) PMID:24194600
- Ctdspl: (TS28, knock-in reporter) PMID:24194600
- Ctdspl2: (TS28, knock-in reporter) PMID:24194600
- Ctnnbip1: (TS28, knock-in reporter) PMID:24194600
- Cul4a: (TS28, knock-in reporter) PMID:24194600
- Cul5: (TS28, knock-in reporter) PMID:24194600
- Cxcl12: (TS28, knock-in reporter) PMID:24194600
- Cyb561: (TS28, knock-in reporter) PMID:24194600
- Cyb561d2: (TS28, knock-in reporter) PMID:24194600
- Cyb5d1: (TS28, knock-in reporter) PMID:24194600
- Cyb5r3: (TS28, knock-in reporter) PMID:24194600
- Cyp4f16: (TS28, knock-in reporter) PMID:24194600
- D1Pas1: (TS28, knock-in reporter) PMID:24194600
- Daam1: (TS28, knock-in reporter) PMID:24194600
- Daam2: (TS28, knock-in reporter) PMID:24194600
- Dach1: (TS28, knock-in reporter) PMID:24194600
- Dact1: (TS28, RT-PCR) PMID:24681206; (TS28, knock-in reporter) PMID:24681206; 1 more
- Dapk1: (TS28, knock-in reporter) PMID:24194600
- Dbn1: (TS28, knock-in reporter) PMID:24194600
- Dbr1: (TS28, knock-in reporter) PMID:24194600
- Dcaf10: (TS28, knock-in reporter) PMID:24194600
- Dcpp1: (TS28, western) PMID:16239302; (TS28, RT-PCR) PMID:16239302; 1 more
- Dcps: (TS28, knock-in reporter) PMID:24194600
- Dctn2: (TS28, knock-in reporter) PMID:24194600
- Ddit3: (TS28, knock-in reporter) PMID:24194600
- Ddrgk1: (TS28, knock-in reporter) PMID:24194600
- Ddt: (TS28, knock-in reporter) PMID:24194600
- Ddx1: (TS28, knock-in reporter) PMID:24194600
- Ddx39a: (TS28, knock-in reporter) PMID:24194600
- Dennd2d: (TS28, knock-in reporter) PMID:24194600
- Dhx16 (DEAH-box helicase 16): (TS28, knock-in reporter) PMID:24194600
- Dhx29: (TS28, knock-in reporter) PMID:24194600
- Dhx30 (DExH-box helicase 30): (TS28, knock-in reporter) PMID:24194600
- Dicer1: (TS28, knock-in reporter) PMID:24194600
- Dlg5: (TS28, knock-in reporter) PMID:24194600
- Dmac2l (distal membrane arm assembly component 2 like): (TS28, knock-in reporter) PMID:24194600
- Dmap1: (TS28, knock-in reporter) PMID:24194600
- Dmp1: (TS28, knock-in reporter) PMID:24194600
- Dnaaf1: (TS28, RT-PCR) PMID:31107948
- Dnaaf2: (TS28, RT-PCR) PMID:31107948; (TS28, knock-in reporter) PMID:24194600
- Dnaaf3: (TS28, RT-PCR) PMID:31107948
- Dnaaf4: (TS28, RT-PCR) PMID:31107948
- Dnaaf5: (TS28, RT-PCR) PMID:31107948
- Dnaaf6: (TS28, RT-PCR) PMID:24421334
- Dnah11: (TS28, western) PMID:12859898
- Dnaja1: (TS28, knock-in reporter) PMID:24194600
- Dnajb12: (TS28, knock-in reporter) PMID:24194600
- Dnajc14: (TS28, knock-in reporter) PMID:24194600
- Dnajc18: (TS28, knock-in reporter) PMID:24194600
- Dnajc28: (TS28, knock-in reporter) PMID:24194600
- Dnase1l2: (TS28, knock-in reporter) PMID:24194600
- Dnmt3a: (TS28, knock-in reporter) PMID:24194600
- Dnttip1: (TS28, knock-in reporter) PMID:24194600
- Dpm2: (TS28, knock-in reporter) PMID:24194600
- Dpm3: (TS28, knock-in reporter) PMID:24194600
- Dram1 (DNA-damage regulated autophagy modulator 1): (TS28, knock-in reporter) PMID:24194600
- Dram2: (TS28, knock-in reporter) PMID:24194600
- Drc8: (TS28, knock-in reporter) PMID:24194600
- Dse: (TS28, knock-in reporter) PMID:24194600
- Dst: (TS28, knock-in reporter) PMID:24194600
- Dusp16: (TS28, RT-PCR) PMID:27914912
- Dzank1: (TS28, knock-in reporter) PMID:24194600
- Eaf1 (ELL associated factor 1): (TS28, knock-in reporter) PMID:24194600
- Eci2: (TS28, knock-in reporter) PMID:24194600
- Edn2: (TS28, knock-in reporter) PMID:24194600
- Ednra: (TS28, knock-in reporter) PMID:24194600
- Efcab11: (TS28, knock-in reporter) PMID:24194600
- Efcab14: (TS28, knock-in reporter) PMID:24194600
- Efcab6: (TS28, knock-in reporter) PMID:24194600
- Efemp2: (TS28, knock-in reporter)
- Efna4: (TS28, knock-in reporter) PMID:24194600
- Eif1ad: (TS28, knock-in reporter) PMID:24194600
- Eif1b: (TS28, knock-in reporter) PMID:24194600
- Eif4h: (TS28, knock-in reporter) PMID:24194600
- Elavl1: (TS28, knock-in reporter) PMID:24194600
- Elf3: (TS28, knock-in reporter) PMID:24194600
- Elk1: (TS28, knock-in reporter) PMID:24194600
- Elmod1: (TS28, knock-in reporter) PMID:24194600
- Elmod2: (TS28, knock-in reporter) PMID:24194600
- Elof1: (TS28, knock-in reporter) PMID:24194600
- Emc10: (TS28, knock-in reporter) PMID:24194600
- Emc8: (TS28, knock-in reporter) PMID:24194600
- Emg1 (EMG1 N1-specific pseudouridine methyltransferase): (TS28, knock-in reporter) PMID:24194600
- Emilin3: (TS28, knock-in reporter) PMID:24194600
- Eml2: (TS28, knock-in reporter) PMID:24194600
- Enpp5: (TS28, knock-in reporter) PMID:24194600
- Ep400: (TS28, knock-in reporter) PMID:24194600
- Epas1: (TS28, knock-in reporter) PMID:24194600
- Epb41: (TS28, knock-in reporter) PMID:24194600
- Epb41l1: (TS28, knock-in reporter) PMID:24194600
- Epb41l4a: (TS28, knock-in reporter) PMID:24194600
- Epb41l4b: (TS28, knock-in reporter) PMID:24194600
- Epn3: (TS28, knock-in reporter) PMID:24194600
- Eps8l1: (TS28, knock-in reporter) PMID:24194600
- Eps8l2: (TS28, knock-in reporter) PMID:24194600
- Erap1: (TS28, knock-in reporter)
- Erc1: (TS28, knock-in reporter) PMID:24194600
- Erf (Ets2 repressor factor): (TS28, knock-in reporter) PMID:24194600
- Ermp1: (TS28, knock-in reporter) PMID:24194600
- Esr1: (TS27, RNA in situ); (TS28, RNA in situ) PMID:10330493; 1 more
- Esrra: (TS28, knock-in reporter) PMID:24194600
- Esyt2: (TS28, knock-in reporter) PMID:24194600
- Esyt3: (TS28, knock-in reporter) PMID:24194600
- Ethe1: (TS28, knock-in reporter) PMID:24194600
- Evl: (TS28, knock-in reporter) PMID:24194600
- Exoc8: (TS28, knock-in reporter) PMID:24194600
- Exosc8: (TS28, knock-in reporter) PMID:24194600
- Fads1: (TS28, knock-in reporter) PMID:24194600
- Fam120b: (TS28, knock-in reporter) PMID:24194600
- Fam13b: (TS28, knock-in reporter) PMID:24194600
- Fam161a: (TS28, knock-in reporter) PMID:24194600
- Fam20a: (TS28, knock-in reporter) PMID:24194600
- Fam20c: (TS28, knock-in reporter) PMID:24194600
- Fam72a: (TS28, knock-in reporter) PMID:24194600
- Fastkd5: (TS28, knock-in reporter) PMID:24194600
- Fbxl13: (TS28, knock-in reporter) PMID:24194600
- Fbxl20: (TS28, knock-in reporter) PMID:24194600
- Fbxo11: (TS28, knock-in reporter) PMID:24194600
- Fbxo30 (F-box protein 30): (TS28, knock-in reporter) PMID:24194600
- Fbxo31: (TS28, knock-in reporter) PMID:24194600
- Fbxw9: (TS28, knock-in reporter) PMID:24194600
- Fdxacb1: (TS28, knock-in reporter) PMID:24194600
- Fgf10: (TS28, knock-in reporter) PMID:24194600
- Fgf2: (TS28, knock-in reporter) PMID:24194600
- Fgf7: (TS28, knock-in reporter) PMID:24194600
- Fgf9: (TS28, knock-in reporter) PMID:24194600
- Fitm2 (fat storage-inducing transmembrane protein 2): (TS28, knock-in reporter) PMID:24194600
- Fjx1: (TS28, knock-in reporter) PMID:24194600
- Flii: (TS28, knock-in reporter) PMID:24194600
- Flywch1: (TS28, knock-in reporter) PMID:24194600
- Fmnl3: (TS28, knock-in reporter) PMID:24194600
- Fndc3b: (TS28, knock-in reporter) PMID:24194600
- Fndc4: (TS28, knock-in reporter) PMID:24194600
- Fndc7: (TS28, knock-in reporter) PMID:24194600
- Fnta: (TS28, knock-in reporter) PMID:24194600
- Foxj1: (TS28, RT-PCR) PMID:27965440; (TS28, RT-PCR) PMID:27914912; 4 more
- Foxo1: (TS28, knock-in reporter) PMID:24194600
- Foxo3: (TS28, knock-in reporter) PMID:24194600
- Foxp1: (TS28, knock-in reporter) PMID:24194600
- Frmd4b: (TS28, knock-in reporter) PMID:24194600
- Frs2: (TS28, knock-in reporter) PMID:24194600
- Fst: (TS28, RNA in situ) PMID:7848838
- Fth1: (TS28, knock-in reporter) PMID:24194600
- Ftsj1: (TS28, knock-in reporter) PMID:24194600
- Furin: (TS28, knock-in reporter) PMID:24194600
- Fut4: (TS28, immunohistochemistry) PMID:6113181
- Fxr2: (TS28, knock-in reporter) PMID:24194600
- Fzd2 (frizzled class receptor 2): (TS28, knock-in reporter) PMID:24194600
- Fzd3: (TS28, knock-in reporter) PMID:24194600
- Fzd4: (TS28, knock-in reporter) PMID:24194600
- G3bp1: (TS28, knock-in reporter) PMID:24194600
- Gabarapl2: (TS28, knock-in reporter) PMID:24194600
- Gal: (TS28, knock-in reporter) PMID:24194600
- Galnt17: (TS28, knock-in reporter) PMID:24194600
- Galp (galanin-like peptide): (TS28, knock-in reporter) PMID:24194600
- Gas6: (TS28, knock-in reporter) PMID:24194600
- Gata2: (TS28, knock-in reporter) PMID:24194600
- Gata6: (TS28, RNA in situ) PMID:9231805
- Gdf1: (TS28, northern) PMID:2034669
- Gdf10 (growth differentiation factor 10): (TS28, knock-in reporter) PMID:24194600
- Get1: (TS28, knock-in reporter) PMID:24194600
- Gfod2: (TS28, knock-in reporter) PMID:24194600
- Gfpt1: (TS28, knock-in reporter) PMID:24194600
- Gfra3: (TS28, RT-PCR) PMID:19580811
- Gga1: (TS28, knock-in reporter) PMID:24194600
- Gimap6 (GTPase, IMAP family member 6): (TS28, knock-in reporter) PMID:24194600
- Gimap8: (TS28, knock-in reporter) PMID:24194600
- Ginm1: (TS28, knock-in reporter) PMID:24194600
- Gins4: (TS28, knock-in reporter) PMID:24194600
- Gjc1: (TS28, knock-in reporter) PMID:24194600
- Gkap1: (TS28, knock-in reporter) PMID:24194600
- Gmnc: (TS28, RT-PCR) PMID:26882546
- Gmnn: (TS28, RT-PCR) PMID:26882546
- Gna11 (guanine nucleotide binding protein, alpha 11): (TS28, knock-in reporter) PMID:24194600
- Gna13: (TS28, knock-in reporter) PMID:24194600
- Gnao1: (TS28, knock-in reporter) PMID:24194600
- Gnpda2: (TS28, knock-in reporter) PMID:24194600
- Golga3: (TS28, knock-in reporter) PMID:24194600
- Golga7: (TS28, knock-in reporter) PMID:24194600
- Gosr2 (golgi SNAP receptor complex member 2): (TS28, knock-in reporter) PMID:24194600
- Gpr137b (G protein-coupled receptor 137B): (TS28, knock-in reporter) PMID:24194600
- Gpr20: (TS28, knock-in reporter) PMID:24194600
- Gpr84: (TS28, knock-in reporter) PMID:24194600
- Gpx1: (TS28, knock-in reporter) PMID:24194600
- Gramd1c: (TS28, knock-in reporter) PMID:24194600
- Grcc10: (TS28, knock-in reporter) PMID:24194600
- Greb1: (TS28, knock-in reporter) PMID:24194600
- Grik1: (TS28, knock-in reporter) PMID:24194600
- Gtf2e2: (TS28, knock-in reporter) PMID:24194600
- Gtpbp10: (TS28, knock-in reporter) PMID:24194600
- H1f10: (TS28, knock-in reporter) PMID:24194600
- H3f3b: (TS28, knock-in reporter) PMID:24194600
- Hacl1: (TS28, knock-in reporter) PMID:24194600
- Hbb-bh2: (TS28, knock-in reporter) PMID:24194600
- Hbq1a: (TS28, knock-in reporter) PMID:24194600
- Hdac10: (TS28, knock-in reporter) PMID:24194600
- Hdc: (TS28, RT-PCR) PMID:27914912
- Hddc3: (TS28, knock-in reporter) PMID:24194600
- Hectd1: (TS28, knock-in reporter) PMID:31301385
- Heg1: (TS28, knock-in reporter) PMID:24194600
- Hemgn: (TS28, knock-in reporter) PMID:24194600
- Herpud2: (TS28, knock-in reporter) PMID:24194600
- Heyl: (TS28, knock-in reporter) PMID:24194600
- Hibadh (3-hydroxyisobutyrate dehydrogenase): (TS28, knock-in reporter) PMID:24194600
- Higd2a: (TS28, knock-in reporter) PMID:24194600
- Hipk4 (homeodomain interacting protein kinase 4): (TS28, knock-in reporter) PMID:24194600
- Hirip3: (TS28, knock-in reporter) PMID:24194600
- Hmga1: (TS28, knock-in reporter) PMID:24194600
- Hnrnpab: (TS28, knock-in reporter) PMID:24194600
- Hnrnpc: (TS28, knock-in reporter) PMID:24194600
- Hoxa10: (TS28, RNA in situ) PMID:7700356
- Hoxc12: (TS28, knock-in reporter) PMID:24194600
- Hsf1: (TS28, knock-in reporter) PMID:24194600
- Hsf2: (TS28, knock-in reporter) PMID:24194600
- Hspbap1: (TS28, knock-in reporter) PMID:24194600
- Htra2: (TS28, knock-in reporter) PMID:24194600
- Idh2: (TS28, knock-in reporter) PMID:24194600
- Ifitm1: (TS28, knock-in reporter) PMID:24194600
- Ifng: (TS28, knock-in reporter) PMID:24194600
- Ifnk: (TS28, knock-in reporter) PMID:24194600
- Ift172: (TS28, knock-in reporter) PMID:24194600
- Ift22: (TS28, knock-in reporter) PMID:24194600
- Ift38: (TS28, RT-PCR) PMID:23351563
- Ift43: (TS28, knock-in reporter) PMID:24194600
- Ift74: (TS28, knock-in reporter) PMID:24194600
- Igfbp7: (TS27, RNA in situ); (TS28, knock-in reporter) PMID:24194600
- Igsf11: (TS28, knock-in reporter) PMID:24194600
- Ikzf3: (TS28, knock-in reporter) PMID:24194600
- Ikzf5: (TS28, knock-in reporter) PMID:24194600
- Il15: (TS28, knock-in reporter) PMID:24194600
- Il17rd: (TS28, knock-in reporter) PMID:24194600
- Il1r2: (TS28, knock-in reporter) PMID:24194600
- Il31ra: (TS28, knock-in reporter) PMID:24194600
- Il33 (interleukin 33): (TS28, knock-in reporter) PMID:24194600
- Il34 (interleukin 34): (TS28, RT-PCR) PMID:20504948
- Il6ra: (TS28, knock-in reporter) PMID:24194600
- Il6st: (TS28, knock-in reporter) PMID:24194600
- Ilk: (TS28, knock-in reporter) PMID:24194600
- Ilrun: (TS28, knock-in reporter) PMID:24194600
- Inf2: (TS28, knock-in reporter) PMID:24194600
- Ing2: (TS28, knock-in reporter) PMID:24194600
- Inha: (TS28, immunohistochemistry) PMID:17071781; (TS24, RNA in situ); 1 more
- Inhba: (TS28, RT-PCR) PMID:17071781
- Inhbb: (TS28, RT-PCR) PMID:17071781; (TS28, knock-in reporter) PMID:24194600
- Ino80b: (TS28, knock-in reporter) PMID:24194600
- Ino80d (INO80 complex subunit D): (TS28, knock-in reporter) PMID:24194600
- Inpp5e: (TS28, knock-in reporter) PMID:24194600
- Ints10 (integrator complex subunit 10): (TS28, knock-in reporter) PMID:24194600
- Ints12 (integrator complex subunit 12): (TS28, knock-in reporter) PMID:24194600
- Ipp: (TS28, knock-in reporter) PMID:24194600
- Ippk (inositol 1,3,4,5,6-pentakisphosphate 2-kinase): (TS28, knock-in reporter) PMID:24194600
- Iqub: (TS28, knock-in reporter) PMID:24194600
- Irak2: (TS28, knock-in reporter) PMID:24194600
- Isca1 (iron-sulfur cluster assembly 1): (TS28, knock-in reporter) PMID:24194600
- Itch: (TS28, knock-in reporter) PMID:24194600
- Itga8: (TS28, knock-in reporter) PMID:24194600
- Izumo1r: (TS28, knock-in reporter) PMID:24194600
- Jag2: (TS28, knock-in reporter) PMID:24194600
- Jam2: (TS28, knock-in reporter) PMID:24194600
- Jam3: (TS28, knock-in reporter) PMID:24194600
- Jazf1: (TS28, knock-in reporter) PMID:24194600
- Junb: (TS28, knock-in reporter) PMID:24194600
- Jup: (TS28, knock-in reporter) PMID:24194600
- Kars1: (TS28, knock-in reporter) PMID:24194600
- Katnb1: (TS28, knock-in reporter) PMID:24194600
- Kcnb1: (TS28, knock-in reporter) PMID:24194600
- Kcnc2 (potassium voltage gated channel, Shaw-related subfamily, member 2): (TS28, knock-in reporter) PMID:24194600
- Kdr: (TS25, knock-in reporter) PMID:20848132
- Khdrbs3: (TS28, knock-in reporter) PMID:24194600
- Kif1b: (TS28, knock-in reporter) PMID:24194600
- Kif26b: (TS28, knock-in reporter) PMID:24194600
- Kif2c: (TS28, knock-in reporter) PMID:24194600
- Kif3c: (TS28, knock-in reporter) PMID:24194600
- Kifc3: (TS28, knock-in reporter) PMID:24194600
- Kit: (TS24, RNA in situ)
- Klf7: (TS28, knock-in reporter) PMID:24194600
- Klf9: (TS28, knock-in reporter) PMID:24194600
- Klhdc2: (TS28, knock-in reporter) PMID:24194600
- Klhdc7a: (TS28, knock-in reporter) PMID:24194600
- Klhl3: (TS28, knock-in reporter) PMID:24194600
- Klhl8: (TS28, knock-in reporter) PMID:24194600
- Krit1: (TS28, knock-in reporter) PMID:24194600
- Lama4: (TS28, knock-in reporter) PMID:24194600
- Lama5: (TS28, knock-in reporter) PMID:24194600
- Lamtor1: (TS28, knock-in reporter) PMID:24194600
- Lbp: (TS28, knock-in reporter) PMID:24194600
- Lcn2: (TS28, knock-in reporter) PMID:24194600
- Lef1: (TS28, knock-in reporter) PMID:24194600
- Leprotl1: (TS28, knock-in reporter) PMID:24194600
- Lgals3 (lectin, galactose binding, soluble 3): (TS28, knock-in reporter) PMID:24194600
- Lhx1: (TS24, knock-in reporter) PMID:14695376; (TS25, knock-in reporter) PMID:14695376
- Lif: (TS28, RNase protection) PMID:7689430
- Lifr: (TS28, knock-in reporter) PMID:24194600
- Lima1: (TS28, knock-in reporter) PMID:24194600
- Llgl2: (TS28, knock-in reporter) PMID:24194600
- Lpar1: (TS28, knock-in reporter) PMID:24194600
- Lpar4: (TS28, knock-in reporter) PMID:24194600
- Lpar6: (TS28, knock-in reporter) PMID:24194600
- Lpcat1: (TS28, knock-in reporter) PMID:24194600
- Lpcat2b: (TS28, knock-in reporter) PMID:24194600
- Lpp: (TS28, knock-in reporter) PMID:24194600
- Lrch1: (TS28, knock-in reporter) PMID:24194600
- Lrp1: (TS28, knock-in reporter) PMID:24194600
- Lrrc49: (TS28, knock-in reporter) PMID:24194600
- Lrrc8a: (TS28, knock-in reporter) PMID:24194600
- Lrrcc1: (TS28, knock-in reporter) PMID:24194600
- Lrrfip1: (TS28, knock-in reporter) PMID:24194600
- Lrrk1: (TS28, knock-in reporter) PMID:24194600
- Lta4h: (TS28, knock-in reporter) PMID:24194600
- Ltbp4: (TS27, RNA in situ); (TS24, RNA in situ)
- Ltf: (TS28, RNA in situ) PMID:10098524
- Lum: (TS28, knock-in reporter) PMID:24194600
- Lypla1: (TS28, knock-in reporter) PMID:24194600
- Macir (macrophage immunometabolism regulator): (TS28, knock-in reporter) PMID:24194600
- Map3k12: (TS28, knock-in reporter) PMID:24194600
- Mapk15: (TS28, knock-in reporter) PMID:24194600
- Mapkap1 (mitogen-activated protein kinase associated protein 1): (TS28, knock-in reporter) PMID:24194600
- Mapkapk2: (TS28, knock-in reporter) PMID:24194600
- Mapkbp1: (TS28, knock-in reporter) PMID:24194600
- Marchf3: (TS28, knock-in reporter) PMID:24194600
- Mars2: (TS28, knock-in reporter) PMID:24194600
- Marveld2 (MARVEL (membrane-associating) domain containing 2): (TS28, knock-in reporter) PMID:24194600
- Mat2a: (TS28, knock-in reporter) PMID:24194600
- Matcap2: (TS28, knock-in reporter) PMID:24194600
- Mbd6: (TS28, knock-in reporter) PMID:24194600
- Mboat7 (membrane bound O-acyltransferase domain containing 7): (TS28, knock-in reporter) PMID:24194600
- Mcam: (TS28, knock-in reporter) PMID:24194600
- Mcidas: (TS28, RT-PCR) PMID:26882546
- Mcrs1 (microspherule protein 1): (TS28, knock-in reporter) PMID:24194600

Structure: oviduct
Identifier: EMAPA:18984
Parent terms: part of female reproductive system
Child terms with annotated genes: epithelial layer of oviduct (33); muscle layer of oviduct (4); oviduct infundibulum (5); rest of oviduct (5); vasculature of oviduct (2); developing vasculature of oviduct (1); oviduct isthmus (6); oviduct ampulla (5)
